Organism: Homo sapiens
Source: miEAA, Cellular miRNAome Highly expressed mature

microRNAs (11):
hsa-miR-30a-5p, hsa-let-7a-5p, hsa-miR-27a-3p, hsa-miR-205-5p, hsa-miR-22-3p, hsa-miR-31-5p, hsa-miR-21-5p, hsa-miR-99b-5p, hsa-let-7f-5p, hsa-miR-100-5p, hsa-miR-92a-3p

microRNA set: Highly expressed in Tracheal epithelial cell
